Organism: Homo sapiens
Source: Harmonizome dataset Phosphosite Textmining Biological Term Annotations
Set type: biological term
Association: protein-biological term associations by occurrence of biological term in abstracts of publications describing phosphosite on protein
Measurement: association by text-mining

Genes (298):
BCR, EGFR, CAV2, CDKN1B, MEF2A, SH2D3A, ARHGEF7, RET, NCOA1, CLTC, PRL, LIMA1, MEF2D, ACACA, PTPN1, PAK4, CTNNA1, FYN, MYH9, GJA1, IGF1R, CAPN2, SOS1, GSTP1, KCNJ2,
CAD, MAPK14, CCAR1, ZYX, CBL, PDE4B, NCOA3, DAPK1, PDE4C, ACTN4, PXN, EIF2B5, DOK2, LPP, BAD, CDCA5, STAR, SRC, PTPRA, RUFY1, FAS, GGA3, SH3GL2, GSK3B, SRPK1,
PNCK, SCNN1B, YBX1, CCDC50, RPS6KA5, SHC3, GORASP1, ADAM17, ATF2, GAB1, DOK1, EPHA4, RPS6KB1, ESR1, LRP1, CREB1, PRKCE, PLSCR1, MAGEA11, ARAP1, ARHGDIA, AGTR1, BAIAP2, PLCG1, PTPN11,
MBP, MTOR, CAV1, OPRD1, ENAH, CDC42, IQGAP1, ELK1, MAPK1, VASP, SORBS3, DGKD, VIPAS39, STAM, ARHGEF4, AKT1, PLCB3, RPS6KA3, SRSF1, PEAR1, PRKD1, CTTN, JAK2, CASP8, PDE6G,
STK11, PKD2, BDKRB2, CHEK1, PTEN, AP2B1, ERBB2, KCNH2, PRKACA, NFKBIA, NOS2, MCM7, SMAD2, ARHGAP42, PTTG1, H2AX, TAB1, PPP2CA, ARPC1B, PNPT1, MYL12B, KRT6C, EPOR, GRB2, HGS,
SPRY2, SHC1, AKTIP, CTNND2, CHKA, PTK2, TBC1D4, FER, HBEGF, CLIP1, BCAR1, PTK2B, STAM2, USP8, MYC, H3-3B, OPRM1, DNM1, FHIT, NR5A1, EPB41, RPS6, RHOB, MAP2K1, AQP2,
PTPRE, EZR, H2BC3, NOS1, CAMK2A, RPS6KB2, H3C1, RASA1, FLNC, STAT5B, PA2G4, TOM1L1, AR, JUND, SH3PXD2A, PRKCZ, PNPLA8, ERRFI1, CSNK2A1, CASP9, PLD1, PRKCA, PAK2, FOXO3, TSC2,
STAT1, CDK1, KCNJ4, PAK1, ARHGAP5, FGD1, TJP1, ARHGAP12, RGS16, EPHA3, UBTF, RELA, PLD2, WASL, INSR, RB1, STAT5A, ZFYVE16, PDGFRB, NOS3, SMAD1, ADCY6, IKBKB, EIF4EBP1, LCK,
JUN, VAV3, KCNN1, ATM, TGM2, CXCR4, MYH10, HSP90AA1, ASAP3, FOS, TRPC6, ANXA1, FLNA, GRK2, SPHK2, TGFB1I1, NOXA1, FOXC1, TLR3, ZFYVE28, PDE4D, CHN2, KHDRBS1, CTNND1, PKM,
LRRK1, RPS6KA4, LIMK1, PPARG, MVB12A, PGR, CRKL, EPS15, CTNNB1, ERBB4, MMP14, NR4A1, INPPL1, FLOT1, ATF1, MSN, MAP3K7, NDFIP2, MET, BTK, SH2D3C, PREX1, PRKAA1, ESR2, NTRK1,
RPTOR, FOXO1, MAPK8, SRF, KRAS, STAT3, PCNA, HSP90AB1, MVB12B, PIP5K1C, NCOA2, MAPK7, SMAD3, PRKCD, KCND3, TEK, IRF3, GSK3A, LYN, RACK1, IRS1, VAV2, CRK, FLOT2, RAF1,
TRPC4, EXOC7, CYP19A1, MUC1, ERBB3, RPS6KA1, SGK1, PRKDC, MEGF10, AXL, BRAF, BTG2, CFL1, SPRED2, EP300, GAREM1, KRT8, MAPK3, JUP, ITGB4, PIK3R1, HDAC6, EPHA5

Set: receptor-epidermal-growth-factor
